Organism: Mus musculus
Source: miEAA, TransmiR Transcription factors precursor

microRNAs (768):
mmu-mir-486a, mmu-mir-669a-1, mmu-mir-466p, mmu-mir-7012, mmu-mir-598, mmu-mir-200a, mmu-let-7f-2, mmu-mir-6377, mmu-mir-7231, mmu-mir-6999, mmu-mir-761, mmu-mir-27b, mmu-mir-1950, mmu-mir-7047, mmu-mir-12182, mmu-mir-9768, mmu-mir-546, mmu-mir-12188, mmu-mir-6938, mmu-mir-3098, mmu-mir-705, mmu-mir-3069, mmu-mir-292b, mmu-mir-455, mmu-mir-133b,
mmu-mir-7687, mmu-mir-1942, mmu-mir-212, mmu-mir-6986, mmu-mir-8106, mmu-mir-6920, mmu-mir-466b-6, mmu-mir-574, mmu-mir-7025, mmu-mir-12186, mmu-mir-128-2, mmu-mir-6936, mmu-mir-12203, mmu-mir-7236, mmu-mir-6538, mmu-mir-335, mmu-mir-7002, mmu-mir-466i, mmu-mir-709, mmu-mir-6346, mmu-mir-206, mmu-mir-7664, mmu-mir-107, mmu-mir-7037, mmu-mir-5133,
mmu-mir-8109, mmu-mir-181d, mmu-mir-3572, mmu-mir-877, mmu-mir-6391, mmu-mir-219c, mmu-mir-7049, mmu-mir-697, mmu-mir-429, mmu-mir-7028, mmu-mir-7042, mmu-mir-6380, mmu-mir-466f-1, mmu-mir-692-2, mmu-mir-7020, mmu-mir-6915, mmu-mir-466g, mmu-mir-6953, mmu-mir-466e, mmu-mir-24-1, mmu-mir-1968, mmu-mir-500, mmu-mir-1901, mmu-mir-7650, mmu-mir-6374,
mmu-mir-467a-10, mmu-mir-20a, mmu-mir-467a-2, mmu-mir-6912, mmu-mir-182, mmu-mir-467a-6, mmu-mir-669k, mmu-mir-7039, mmu-mir-148b, mmu-mir-466q, mmu-mir-26b, mmu-mir-6352, mmu-mir-708, mmu-mir-7658, mmu-mir-6940, mmu-mir-466b-5, mmu-mir-331, mmu-mir-8116, mmu-mir-3097, mmu-mir-5134, mmu-mir-741, mmu-mir-1962, mmu-mir-466h, mmu-mir-6904, mmu-mir-2137,
mmu-mir-5113, mmu-mir-664, mmu-mir-1a-2, mmu-mir-7016, mmu-mir-129-2, mmu-mir-7065, mmu-mir-1970c, mmu-mir-7036a, mmu-mir-6898, mmu-mir-6897, mmu-mir-872, mmu-mir-669a-7, mmu-mir-32, mmu-mir-7052, mmu-mir-677, mmu-mir-28a, mmu-mir-466l, mmu-mir-6967-2, mmu-mir-7081, mmu-mir-7026, mmu-mir-504, mmu-mir-467a-9, mmu-mir-3068, mmu-mir-3078, mmu-mir-6909,
mmu-mir-6935, mmu-mir-669a-3, mmu-mir-7061, mmu-mir-7063, mmu-mir-6362, mmu-mir-467a-1, mmu-mir-1907, mmu-mir-804, mmu-mir-6966, mmu-mir-297c, mmu-mir-137, mmu-mir-466b-2, mmu-mir-6914, mmu-let-7i, mmu-mir-351, mmu-mir-3094, mmu-mir-9-3, mmu-mir-1191b, mmu-mir-302b, mmu-mir-7b, mmu-mir-717, mmu-mir-7006, mmu-mir-615, mmu-mir-7019, mmu-mir-5132,
mmu-mir-3108, mmu-mir-466a, mmu-mir-6394, mmu-mir-1948, mmu-mir-7670, mmu-mir-1668, mmu-mir-5131, mmu-mir-214, mmu-mir-7235, mmu-mir-338, mmu-mir-7067, mmu-mir-466b-4, mmu-mir-3086, mmu-mir-5121, mmu-mir-326, mmu-mir-188, mmu-mir-378a, mmu-mir-6541, mmu-mir-6386, mmu-mir-467b, mmu-mir-1949, mmu-mir-7578, mmu-mir-1946b, mmu-mir-7659, mmu-mir-6934,
mmu-mir-7117, mmu-mir-6989, mmu-mir-293, mmu-mir-211, mmu-mir-6945, mmu-mir-8112, mmu-mir-5100, mmu-mir-1190, mmu-mir-1967, mmu-mir-23b, mmu-mir-7053, mmu-mir-3106, mmu-mir-3077, mmu-mir-6928, mmu-mir-6993, mmu-mir-8097, mmu-mir-6905, mmu-mir-701, mmu-mir-1895, mmu-mir-322, mmu-mir-7033, mmu-mir-6385, mmu-mir-7054, mmu-mir-1971, mmu-mir-7119,
mmu-mir-3473g, mmu-mir-6358, mmu-mir-467a-7, mmu-mir-6932, mmu-mir-16-2, mmu-mir-5621, mmu-mir-7237, mmu-mir-7030, mmu-mir-6931, mmu-mir-678, mmu-mir-5622, mmu-mir-6918, mmu-mir-2139, mmu-mir-3064, mmu-mir-6236, mmu-mir-3093, mmu-mir-200b, mmu-mir-669a-11, mmu-mir-6397, mmu-mir-669d-2, mmu-mir-7018, mmu-mir-3058, mmu-mir-6926, mmu-mir-6955, mmu-mir-449a,
mmu-mir-7088, mmu-mir-1936, mmu-mir-12193, mmu-mir-6409, mmu-mir-7008, mmu-mir-3971, mmu-mir-7240, mmu-mir-467e, mmu-mir-200c, mmu-mir-7657, mmu-mir-1929, mmu-mir-193a, mmu-mir-7036b, mmu-mir-7027, mmu-mir-295, mmu-mir-691, mmu-mir-669a-2, mmu-mir-297a-1, mmu-mir-124-3, mmu-mir-6970, mmu-mir-181c, mmu-mir-592, mmu-mir-669a-6, mmu-mir-8092, mmu-mir-7022,
mmu-mir-6399, mmu-mir-6921, mmu-mir-151, mmu-mir-707, mmu-mir-101a, mmu-mir-3057, mmu-mir-16-1, mmu-mir-6241, mmu-mir-17, mmu-mir-3082, mmu-mir-7212, mmu-mir-6916, mmu-mir-1983, mmu-mir-497a, mmu-mir-669h, mmu-mir-669o, mmu-mir-292a, mmu-mir-1955, mmu-mir-96, mmu-mir-297a-4, mmu-mir-467a-8, mmu-mir-704, mmu-mir-141, mmu-mir-12200, mmu-mir-1b,
mmu-mir-9b-1, mmu-mir-342, mmu-mir-147, mmu-mir-6994, mmu-mir-124-2, mmu-mir-5120, mmu-mir-5618, mmu-mir-8090, mmu-mir-6540, mmu-mir-218-2, mmu-mir-1897, mmu-mir-7035, mmu-mir-1894, mmu-mir-5046, mmu-mir-8114, mmu-mir-195a, mmu-mir-1933, mmu-mir-8100, mmu-mir-770, mmu-mir-5709, mmu-mir-1904, mmu-mir-1902, mmu-mir-6995, mmu-mir-8098, mmu-mir-1192,
mmu-mir-6902, mmu-mir-3060, mmu-mir-3076, mmu-mir-1947, mmu-mir-330, mmu-mir-8093, mmu-mir-7084, mmu-mir-6405, mmu-mir-669a-5, mmu-mir-669a-8, mmu-mir-297b, mmu-mir-466o, mmu-mir-340, mmu-mir-124-1, mmu-mir-345, mmu-mir-449c, mmu-mir-3062, mmu-mir-7648, mmu-mir-669m-1, mmu-mir-669a-10, mmu-mir-196b, mmu-mir-876, mmu-mir-1931, mmu-mir-6976, mmu-mir-6418,
mmu-mir-1927, mmu-mir-15a, mmu-mir-6376, mmu-mir-148a, mmu-mir-18a, mmu-mir-467c, mmu-mir-3473c, mmu-mir-466b-3, mmu-mir-365-1, mmu-mir-146b, mmu-mir-12194, mmu-mir-8102, mmu-mir-3092, mmu-mir-99a, mmu-mir-5130, mmu-mir-93, mmu-mir-471, mmu-mir-92a-2, mmu-mir-26a-2, mmu-mir-669b, mmu-mir-9b-3, mmu-mir-3091, mmu-mir-6950, mmu-mir-466b-7, mmu-mir-3066,
mmu-mir-7682, mmu-mir-6990, mmu-mir-466b-8, mmu-mir-532, mmu-mir-6943, mmu-mir-669e, mmu-mir-1981, mmu-mir-7213, mmu-mir-5116, mmu-mir-7089, mmu-mir-12184, mmu-mir-1271, mmu-mir-7116, mmu-mir-669d, mmu-mir-669a-4, mmu-mir-486b, mmu-mir-489, mmu-mir-669m-2, mmu-mir-694, mmu-mir-12192, mmu-mir-6911, mmu-mir-103-2, mmu-mir-21b, mmu-mir-7005, mmu-mir-3618,
mmu-mir-7679, mmu-mir-669l, mmu-mir-133a-2, mmu-mir-7029, mmu-mir-6516, mmu-mir-203, mmu-mir-7665, mmu-mir-3535, mmu-mir-6996, mmu-mir-183, mmu-mir-1963, mmu-mir-6941, mmu-mir-8104, mmu-mir-7221, mmu-mir-186, mmu-mir-6539, mmu-mir-152, mmu-mir-6971, mmu-mir-7666, mmu-mir-7078, mmu-mir-3075, mmu-mir-6402, mmu-mir-6959, mmu-mir-7056, mmu-mir-688,
mmu-mir-290a, mmu-mir-7070, mmu-mir-1a-1, mmu-mir-320, mmu-mir-5623, mmu-mir-669f, mmu-mir-5123, mmu-mir-7068, mmu-mir-3569, mmu-mir-7656, mmu-mir-467d, mmu-mir-1903, mmu-mir-702, mmu-mir-1291, mmu-mir-34b, mmu-mir-6998, mmu-mir-3081, mmu-mir-671, mmu-mir-6965, mmu-mir-1982, mmu-mir-6930, mmu-let-7c-1, mmu-mir-505, mmu-mir-367, mmu-mir-30e,
mmu-mir-7000, mmu-mir-7073, mmu-mir-466f-2, mmu-mir-350, mmu-mir-3113, mmu-mir-2861, mmu-mir-6345, mmu-mir-302a, mmu-mir-6387, mmu-mir-6371, mmu-mir-6925, mmu-mir-7040, mmu-mir-449b, mmu-mir-19a, mmu-mir-3101, mmu-mir-3083, mmu-mir-490, mmu-mir-3474, mmu-mir-6403, mmu-mir-15b, mmu-mir-6946, mmu-mir-3473d, mmu-mir-5104b, mmu-mir-7653, mmu-mir-7090,
mmu-mir-7226, mmu-mir-6984, mmu-mir-5127, mmu-mir-8115, mmu-mir-466c-2, mmu-mir-687, mmu-mir-6929, mmu-mir-669a-12, mmu-mir-6977, mmu-mir-3080, mmu-mir-695, mmu-mir-363, mmu-mir-3112, mmu-mir-669p-2, mmu-mir-7066, mmu-mir-343, mmu-mir-219a-1, mmu-mir-1945, mmu-mir-7074, mmu-mir-1943, mmu-mir-467a-4, mmu-mir-467a-3, mmu-mir-6927, mmu-mir-6769b, mmu-mir-6968,
mmu-mir-9b-2, mmu-mir-7069, mmu-mir-653, mmu-mir-9-2, mmu-mir-3960, mmu-mir-5617, mmu-mir-7655, mmu-mir-1970b, mmu-mir-466m, mmu-mir-18b, mmu-mir-551b, mmu-mir-133a-1, mmu-mir-7647, mmu-mir-7083, mmu-mir-132, mmu-mir-302d, mmu-mir-6967-1, mmu-mir-7675, mmu-mir-7087, mmu-mir-5122, mmu-mir-6347, mmu-mir-7225, mmu-mir-8094, mmu-mir-20b, mmu-mir-3067,
mmu-mir-101c, mmu-mir-6412, mmu-mir-7651, mmu-mir-7023, mmu-mir-7667, mmu-mir-6958, mmu-mir-129b, mmu-mir-297a-3, mmu-mir-1932, mmu-mir-7017, mmu-mir-6917, mmu-mir-5126, mmu-mir-669p-1, mmu-mir-6942, mmu-mir-8120, mmu-mir-8108, mmu-mir-488, mmu-mir-6901, mmu-mir-8118, mmu-mir-670, mmu-mir-19b-2, mmu-mir-6384, mmu-mir-718, mmu-mir-7661, mmu-mir-7219,
mmu-mir-6413, mmu-mir-126a, mmu-mir-6948, mmu-mir-1306, mmu-mir-763, mmu-mir-6400, mmu-mir-362, mmu-mir-935, mmu-mir-1954, mmu-mir-5615-1, mmu-mir-12181, mmu-mir-6997, mmu-mir-1960, mmu-mir-7038, mmu-mir-6964, mmu-mir-19b-1, mmu-mir-3083b, mmu-mir-7229, mmu-mir-3109, mmu-mir-5624, mmu-mir-7662, mmu-mir-1195, mmu-mir-1843b, mmu-mir-12191, mmu-mir-700,
mmu-mir-1892, mmu-mir-503, mmu-mir-7227, mmu-mir-6939, mmu-mir-466d, mmu-mir-8103, mmu-mir-762, mmu-mir-210, mmu-mir-219b, mmu-mir-297a-2, mmu-mir-423, mmu-mir-6963, mmu-mir-5627, mmu-mir-1249, mmu-mir-7021, mmu-mir-12180, mmu-mir-7034, mmu-mir-7015, mmu-mir-7085, mmu-mir-6991, mmu-mir-5135, mmu-mir-5098, mmu-mir-190b, mmu-mir-208a, mmu-mir-1938,
mmu-mir-501, mmu-mir-652, mmu-mir-6956, mmu-mir-6899, mmu-mir-6972, mmu-mir-6919, mmu-mir-3103, mmu-mir-6372, mmu-mir-1843a, mmu-mir-7118, mmu-mir-5129, mmu-mir-491, mmu-mir-7092, mmu-mir-6355, mmu-mir-6944, mmu-mir-92a-1, mmu-mir-191, mmu-mir-9718, mmu-mir-760, mmu-mir-9-1, mmu-mir-6957, mmu-mir-873a, mmu-mir-6951, mmu-mir-30d, mmu-mir-5124a,
mmu-mir-466c-3, mmu-mir-7031, mmu-mir-6906, mmu-mir-7660, mmu-mir-1893, mmu-mir-7674, mmu-mir-130a, mmu-mir-7082, mmu-mir-6335, mmu-mir-5619, mmu-mir-3084-2, mmu-mir-669j, mmu-mir-466n, mmu-mir-8105, mmu-mir-12202, mmu-mir-135b, mmu-mir-33, mmu-mir-103-1, mmu-mir-25, mmu-mir-7115, mmu-mir-5136, mmu-mir-3473e, mmu-mir-3471-1, mmu-mir-6392, mmu-mir-6407,
mmu-mir-7080, mmu-mir-7057, mmu-mir-207, mmu-mir-199a-2, mmu-mir-7045, mmu-mir-3104, mmu-mir-3473f, mmu-mir-706, mmu-mir-219a-2, mmu-mir-7239, mmu-mir-669g, mmu-mir-149, mmu-let-7g, mmu-mir-467a-5, mmu-mir-346, mmu-mir-302c, mmu-mir-1958, mmu-mir-1966, mmu-mir-7669, mmu-mir-12197, mmu-mir-290b, mmu-mir-3079, mmu-mir-5125, mmu-mir-7048, mmu-mir-203b,
mmu-mir-721, mmu-mir-7013, mmu-mir-7077, mmu-mir-106b, mmu-mir-1956, mmu-mir-12201, mmu-mir-8111, mmu-mir-106a, mmu-mir-6937, mmu-mir-6979, mmu-mir-7044, mmu-mir-99b, mmu-mir-1224, mmu-mir-6369, mmu-mir-204, mmu-mir-719, mmu-mir-218-1, mmu-mir-3967, mmu-mir-3087, mmu-mir-7086, mmu-mir-3089, mmu-mir-6908, mmu-mir-5616, mmu-mir-425, mmu-mir-1930,
mmu-mir-6910, mmu-mir-7243, mmu-mir-1231, mmu-mir-8107, mmu-mir-6537, mmu-mir-7663, mmu-mir-874, mmu-mir-128-1, mmu-mir-8101, mmu-mir-185, mmu-mir-34c, mmu-mir-7a-1, mmu-mir-10b, mmu-mir-6896, mmu-mir-693, mmu-mir-7071, mmu-mir-7079, mmu-mir-3095, mmu-mir-7041, mmu-mir-1898, mmu-mir-5620, mmu-mir-7003, mmu-mir-6954, mmu-mir-1247, mmu-mir-6947,
mmu-mir-7032, mmu-mir-30c-1, mmu-mir-12187, mmu-mir-3065, mmu-mir-6353, mmu-mir-6922, mmu-mir-3063, mmu-mir-483, mmu-mir-140, mmu-mir-3084-1, mmu-mir-7668, mmu-mir-6988, mmu-mir-7677, mmu-mir-3102, mmu-mir-125a, mmu-mir-669c, mmu-mir-669i, mmu-mir-6961, mmu-mir-1934, mmu-mir-6913, mmu-mir-6546, mmu-mir-208b, mmu-mir-98, mmu-mir-7055, mmu-mir-6973b,
mmu-mir-12205, mmu-mir-1199, mmu-mir-7024, mmu-mir-7672, mmu-mir-6952, mmu-mir-339, mmu-mir-375, mmu-mir-879, mmu-mir-3088, mmu-mir-12185, mmu-mir-744, mmu-mir-6975, mmu-mir-5101, mmu-mir-101b, mmu-mir-466f-3, mmu-mir-681, mmu-mir-22, mmu-mir-466b-1, mmu-mir-193b, mmu-mir-6900, mmu-mir-672, mmu-mir-6907, mmu-mir-28c, mmu-mir-153, mmu-mir-5710,
mmu-mir-497b, mmu-mir-7075, mmu-mir-669a-9, mmu-mir-7009, mmu-mir-7654, mmu-mir-291a, mmu-mir-466c-1, mmu-mir-294, mmu-mir-675, mmu-mir-8095, mmu-mir-6962, mmu-mir-291b, mmu-mir-26a-1, mmu-mir-7004, mmu-mir-6933, mmu-let-7e, mmu-mir-3099, mmu-mir-3061

microRNA set: Pou5f1
